Organism: Homo sapiens
Source: Gene Ontology annotations
Aspect: molecular function
Evidence codes: IDA direct assay; IEA electronic annotation

Genes annotated directly (2):
- LIG4: enables, IDA PMID:9242410
- MDM2 (MDM2 proto-oncogene): enables, IDA PMID:17142452

Genes annotated directly: enables, IEA (10):
ACACA, ACACB, DARS2, GART, GATB, GSS, ITCH, MCCC1, MCCC2, PCCB

Shown not to apply (1):
- XRCC4 (X-ray repair cross complementing 4): enables, IDA PMID:9242410

Further genes annotated to more specific terms (147):
AACS, AARS1, AARS2, AARSD1, ACSBG1, ACSBG2, ACSF2, ACSF3, ACSL1, ACSL3, ACSL4, ACSL5, ACSL6, ACSM1, ACSM2A, ACSM2B, ACSM3, ACSM4, ACSM5, ACSM6, ACSS1, ACSS2, ACSS3, ADSS1, ADSS2,
ASNS, ASS1, ATG7, ATP5F1A, ATP5F1B, ATP5F1C, ATP5F1D, ATP5F1E, ATP5F1EP2, ATP5ME, ATP5MF, ATP5MG, ATP5MGL, ATP5PB, ATP5PD, ATP5PF, ATP5PO, ATP6V0C, CAD, CARNS1, CARS1, CARS2, CPS1, CTPS1, CTPS2,
DALRD3, DARS1, DIP2A, DPH6, EARS2, EPRS1, FARS2, FARSA, FARSB, FPGS, GARS1, GCLC, GCLM, GHDC, GLUL, GMPS, HARS1, HARS2, HLCS, IARS1, IARS2, KARS1, LARS1, LARS2, LIG1,
LIG3, LRRC47, MARS1, MARS2, MOCS3, MT-ATP6, MT-ATP8, MTHFD1, MTHFD1L, MTHFS, NADSYN1, NAE1, NAPRT, NARS1, NARS2, PAICS, PARS2, PC, PCCA, PFAS, PPCS, QARS1, QRSL1, RARS1, RARS2,
RIMKLA, RIMKLB, RLIG1, RTCA, RTCB, SAE1, SARS1, SARS2, SLC27A1, SLC27A2, SLC27A3, SLC27A4, SLC27A5, SLC27A6, SUCLA2, SUCLG1, SUCLG2, TARS1, TARS2, TARS3, TPGS1, TSLIG1, TTL, TTLL1, TTLL10,
TTLL11, TTLL13, TTLL2, TTLL3, TTLL4, TTLL5, TTLL6, TTLL7, TTLL8, TTLL9, UBA1, UBA2, UBA3, UBA5, UBA6, UBA7, VARS1, VARS2, WARS1, WARS2, YARS1, YARS2

GO term: ligase activity
Catalysis of the joining of two molecules, or two groups within a single molecule, using the energy from the hydrolysis of ATP, a similar triphosphate, or a pH gradient.
Identifier: GO:0016874
Synonyms: synthetase activity
Parent terms: is a catalytic activity
Child terms with annotated genes: ligase activity, forming carbon-oxygen bonds (41); ligase activity, forming carbon-sulfur bonds (40); ligase activity, forming carbon-nitrogen bonds (46); ligase activity, forming carbon-carbon bonds (7); ligase activity, forming phosphoric ester bonds (9); proton-transporting ATP synthase activity, rotational mechanism (17)
